positive regulation of lamellipodium organization
Macaca mulatta, Gene Ontology annotations

Any process that activates or increases the frequency, rate or extent of lamellipodium organization.

Identifier: GO:1902745
Synonyms: up regulation of lamellipodium organization; up-regulation of lamellipodium organization; upregulation of lamellipodium organization
Parent terms: is a positive regulation of cell projection organization; is a regulation of lamellipodium organization
Regulates: positively regulates lamellipodium organization
Child terms with annotated genes: positive regulation of lamellipodium assembly (17); positive regulation of lamellipodium morphogenesis (6)
Aspect: biological process
Evidence codes: IEA electronic annotation

Genes annotated directly: involved in, IEA (4):
- AVIL (advillin)
- CARMIL2 (capping protein regulator and myosin 1 linker 2)
- VIL1 (villin 1)
- CARMIL1 (capping protein regulator and myosin 1 linker 1)

Further genes annotated to more specific terms (20):
- MSTN (myostatin)
- WASF2 (WASP family member 2)
- SRC (SRC proto-oncogene, non-receptor tyrosine kinase)
- RAC2 (Rac family small GTPase 2)
- FSCN1 (fascin actin-bundling protein 1)
- WNT1 (Wnt family member 1)
- BRK1 (BRICK1 subunit of SCAR/WAVE actin nucleating complex)
- NCKAP1 (NCK associated protein 1)
- CDC42 (cell division cycle 42)
- PIK3R1 (phosphoinositide-3-kinase regulatory subunit 1)
- PLCE1 (phospholipase C epsilon 1)
- ENPP2 (ectonucleotide pyrophosphatase/phosphodiesterase 2)
- ACTR3 (actin related protein 3)
- CORO1B (coronin 1B)
- RREB1 (ras responsive element binding protein 1)
- CORO1C (coronin 1C)
- CYFIP1 (cytoplasmic FMR1 interacting protein 1)
- AKIRIN1 (akirin 1)
- ACTR2 (actin related protein 2)
- TLR9 (toll like receptor 9)
